Organism: Gallus gallus
Source: Gene Ontology annotations
Aspect: molecular function
Evidence codes: IEA electronic annotation; ISS sequence or structural similarity

Genes annotated directly (2):
- SLC16A12 (solute carrier family 16 member 12): enables, IEA
- SLC16A9 (solute carrier family 16 member 9): enables, ISS

GO term: creatine transmembrane transporter activity
Enables the transfer of creatine from one side of a membrane to the other. Creatine is a compound synthesized from the amino acids arginine, glycine, and methionine that occurs in muscle.
Identifier: GO:0005308
Parent terms: is a monocarboxylic acid transmembrane transporter activity; is a modified amino acid transmembrane transporter activity
